TOLTERODINE
Homo sapiens, Harmonizome dataset DGIdb Drug Targets 2026

A tertiary amine that has formula C22H31NO. (Chemical Entities of Biological Interest Ontology, CHEBI_9622)

Link: https://dgidb.org/results?searchType=drug&searchTerms=TOLTERODINE
Set type: drug
Association: protein-drug associations by data aggregation and curation
Measurement: association by data aggregation

Genes (7):
CHRM3 CHRM2 CHRM5 CHRM4 CHRM1 CYP2D6 CYP3A4
